microRNA set: regulation of calcineurin-NFAT signaling cascade (GO:0070884)
Species: Homo sapiens
Database: miEAA, GO Annotations indirect mature

microRNAs (100):
hsa-miR-30b-3p, hsa-miR-550a-3p, hsa-let-7c-5p, hsa-let-7i-5p, hsa-miR-6875-5p, hsa-miR-6833-3p, hsa-miR-149-3p, hsa-miR-6086, hsa-let-7e-5p, hsa-miR-4452, hsa-miR-24-3p, hsa-miR-6883-5p, hsa-miR-1288-5p, hsa-miR-7106-5p, hsa-miR-4703-3p, hsa-miR-6717-5p, hsa-miR-887-5p, hsa-miR-6788-5p, hsa-miR-4777-3p, hsa-miR-5683, hsa-miR-6858-3p, hsa-miR-4676-5p, hsa-miR-3194-5p, hsa-miR-6779-5p, hsa-miR-6747-5p,
hsa-miR-1224-3p, hsa-let-7a-5p, hsa-miR-1294, hsa-miR-4420, hsa-miR-3614-5p, hsa-miR-4458, hsa-miR-6737-5p, hsa-miR-6809-3p, hsa-miR-4651, hsa-miR-4803, hsa-let-7b-5p, hsa-miR-6876-5p, hsa-miR-30c-2-3p, hsa-miR-4728-5p, hsa-miR-98-5p, hsa-miR-4746-3p, hsa-miR-4680-5p, hsa-miR-504-5p, hsa-miR-6890-5p, hsa-miR-202-3p, hsa-miR-383-3p, hsa-miR-6771-5p, hsa-miR-575, hsa-miR-3689c, hsa-miR-377-5p,
hsa-miR-4537, hsa-miR-4680-3p, hsa-miR-3179, hsa-let-7g-5p, hsa-miR-6812-5p, hsa-miR-3202, hsa-miR-6799-5p, hsa-let-7d-5p, hsa-miR-200c-5p, hsa-miR-383-5p, hsa-miR-4717-3p, hsa-miR-8065, hsa-miR-618, hsa-miR-4768-5p, hsa-miR-608, hsa-miR-6819-5p, hsa-miR-425-3p, hsa-miR-181b-2-3p, hsa-miR-335-5p, hsa-miR-4284, hsa-miR-4664-5p, hsa-miR-6746-5p, hsa-let-7f-5p, hsa-miR-6732-3p, hsa-miR-342-5p,
hsa-miR-4710, hsa-miR-6726-3p, hsa-miR-4500, hsa-miR-5693, hsa-miR-1249-3p, hsa-miR-1273h-5p, hsa-miR-30c-1-3p, hsa-miR-6875-3p, hsa-miR-3689a-3p, hsa-miR-1249-5p, hsa-miR-4476, hsa-miR-3689b-3p, hsa-miR-6785-5p, hsa-miR-3674, hsa-miR-1255b-2-3p, hsa-miR-6797-5p, hsa-miR-3126-5p, hsa-miR-542-3p, hsa-miR-6499-3p, hsa-miR-181b-3p, hsa-miR-7977, hsa-miR-8053, hsa-miR-6780a-5p, hsa-miR-4802-3p, hsa-miR-5589-3p
